Organism: Schizosaccharomyces pombe
Source: PomBase single-locus phenotype annotations

Genes whose perturbation gives this phenotype (2):
- elp3 (elongator complex histone acetyltransferase subunit Elp3): elp3delta (deletion, cell growth assay) PMID:22768388
- ctu1 (cytosolic thiouridylase subunit Ctu1): ctu1-ts21 (unknown, Not assayed or wild type, Other) PMID:18391219; ctu1-C142A,C145A (amino_acid_mutation, Not assayed or wild type, Other) PMID:18391219; ctu1-K62A,D63A (amino_acid_mutation, Not assayed or wild type, Other) PMID:18391219; 1 more

Phenotype: abolished tRNA wobble position uridine thiolation
A cellular process phenotype observed in the vegetative growth phase of the life cycle in which the modification of a wobble base uridine residue in a tRNA to 2-thiouridine is abolished.
Identifier: FYPO:0005177
Synonyms: abolished tRNA wobble position uridine thiolation during vegetative growth; abolished wobble position s2U biosynthesis; tRNA wobble position uridine thiolation abolished
Parent terms: is a abolished tRNA modification
